proteolysis
Nakaseomyces glabratus CBS 138, Gene Ontology annotations

The hydrolysis of proteins into smaller polypeptides and/or amino acids by cleavage of their peptide bonds.

Identifier: GO:0006508
Synonyms: peptidolysis
Parent terms: is a protein metabolic process
Child terms with annotated genes: protein processing (5)
Aspect: biological process
Evidence codes: IDA direct assay; IEA electronic annotation

Genes annotated directly (2):
- YPS3 (pepsin-like aspartic protease): acts upstream of or within, IDA PMID:40890180; IEA
- YPS9 (pepsin-like aspartic protease): acts upstream of or within, IDA PMID:40890180; IEA

Genes annotated directly: acts upstream of or within, IEA (54):
APE1, BAR1, CAGL0A04807g, CAGL0B03619g, CAGL0C05093g, CAGL0D02112g, CAGL0D04686g, CAGL0E02651g, CAGL0E06226g, CAGL0F02893g, CAGL0F03157g, CAGL0F05951g, CAGL0G01232g, CAGL0G01430g, CAGL0G02321g, CAGL0G03223g, CAGL0G03641g, CAGL0G06072g, CAGL0G07623g, CAGL0G08250g, CAGL0H06457g, CAGL0H09416g, CAGL0I00682g, CAGL0I06787g, CAGL0I08217g,
CAGL0J00583g, CAGL0J00671g, CAGL0J01353g, CAGL0J02464g, CAGL0J04422g, CAGL0J07568g, CAGL0K05093g, CAGL0L02651g, CAGL0L04092g, CAGL0L08360g, CAGL0L08646g, CAGL0L10802g, CAGL0L13266g, CAGL0M01298g, CAGL0M01936g, CAGL0M13651g, KEX2, MAS1, PEP4, YCA1, YPS1, YPS10, YPS11, YPS2, YPS4,
YPS5, YPS6, YPS7, YPS8

Further genes annotated to more specific terms (2):
HO, VMA1
